ZNF530 (zinc finger protein 530)
Homo sapiens, ChEA3 tissue library, ovary

Content: genes co-expressed with the factor in samples of this tissue

Co-expressed genes (300):
RP11-61D1.3 OR7A15P AC096582.8 RP11-1217F2.1 SETP8 BCRP4 AQP8 PHB1P18 RP11-63E16.1 TMEM74 TSSK1A POPDC2 OR2B11 SPDYE5 RP11-307N16.7 MTRNR2L5 CYP4F23P OR7E38P PCDHB8 RP11-666F17.2 RP11-392O18.2 CEBPE GIGYF2 RPL21P135 IFITM4P
CYP4F60P ZNF484 RP11-1360M22.2 RP11-281P11.1 CYSRT1 SOD3 DDTP1 PRMT8 ASIP ZNF285 LGI1 LRRC37A5P GPR42 AJM1 RP13-128O4.3 OLA1P2 EIF2S2P2 RP11-182N22.7 OR4A21P PRSS40A TRPM5 CYP4F8 HMGB3P15 GEN1 RPH3A
RP11-56P9.8 RBP2 MS4A2 RP11-197B12.1 MKRN9P KCTD19 UGT2A3P7 SGO2 PCGF6 CDH10 CLIC6 NEIL3 UBE2CP2 GABRB3 ARL11 SEL1L2 SYBU RPL26P19 NMUR1 AP000350.10 AC007163.1 CH17-125A10.1 ATP6V1G1P2 MOXD2P OR7E33P
ZNF814 LPAR5 RBBP8P1 RP11-382H24.2 AC004066.2 CCL15 ZBTB45 CCNB3P1 CTD-3222D19.2 CRB1 PKD2L2 AGMO ZNF85 RP11-763B22.11 ZNF514 PLD5 EFCAB8 RPL17P49 RAB6D TMBIM7P ZNF839 MTFR2 GGTLC4P NARS1P2 PNLIP
CASP8AP2 C9orf152 RP11-381O7.3 RAD54L RP11-2I17.1 ZBTB4 ADRB2 INSL6 RMI1 RP11-86K22.1 PLN ZNF563 OR6J1 MINAR2 CTB-23I7.3 RP11-472B18.1 PEX14 CTD-2554C21.2 ATP8B1 HAUS5 LDHAL6A CTB-60B18.23 LYPD4 CREG2 CACNG2
MTND4LP3 GUSBP8 FANCM RPTN AC004386.4 RP1-40G4P.1 USP9YP21 AC002310.17 NAP1L6P FTHL17 RBMX2P5 OR7E4P OR8B3 RP11-292B8.2 RP11-64B16.2 PRR18 RP11-15J10.8 TMEM240 DYDC1 GRM3 AC124914.3 PARPBP AL353662.1 EHBP1 C17orf107
OR7E122P RPL7AP34 SMAD9 NCAPGP1 RPS4XP17 CHST12 CDCP2 RP4-801G22.3 MTND5P1 BRINP1 TEX101 ZNF677 MTND4P26 RP11-545A16.3 RALYL CENPI EBLN2 ABCG4 SLC26A8 SLC25A44 RP13-88F20.1 MTSS2 PPP1R42 IL27 CDH26
TNR TRPM1 CEACAM19 ZNF781 RP11-164H5.1 TMEM191B BNIP3P1 HORMAD1 GALT ENO1P4 ST8SIA3 DPYSL5 ERICH4 GRIN1 RP11-231C14.6 FAM74A4 C5AR2 MRPL9P1 ZNF667 RP11-74M13.5 RPS3AP46 SPACA7 ANKRD54P1 RBM12 RPA4
ADH5P3 RNFT2 KRT19P3 RANBP17 CYP3A43 GML CCDC150 BRIP1 AURKC PSMD10P1 SULT1C5P GXYLT1P4 SALL4P2 FCER2 RHOXF2 YTHDC2 MTUS2 KCNS2 USP26 FAM149B1P1 FRMD3 MAPKAPK5 STRC KCNK16 ERMN
SNORC ZFP30 SIM2 STOML1 CTAGE16P SEPTIN14P12 ABCD1P4 SMARCE1P3 IFIT1P1 FOXP2 RP5-928E24.4 GMEB1 RP11-529H20.3 MMS22L ZNF20 SLCO1B7 RP11-324H7.1 ESCO2 AC096949.1 NOTO TAAR8 IL40 OR6N1 SVOP AC007279.2
PRAMEF14 FAM24A CH17-60O17.7 AC009133.23 RP11-768G7.1 AC002985.3 SHH RPSAP33 CLEC1A LRIT2 SERPINA13P PLK4 ZNF233 RP11-810K23.6 SPIN2B RP11-434C1.6 OR2B6 RP4-614C10.5 GS1-21A4.2 UBLCP1 RP11-193I22.2 MTCO1P54 SPATA31C1 CHRNA3 H2AC11
ZNF404 RP11-474L11.5 METTL8 MICOS10-NBL1 MISFA DPY19L2 OR1J2 GXYLT1P3 RPSAP21 PSG10P PES1P1 FOXD4L6 STIL RBPMS2P1 RPL12P15 NF1P12 AC008132.13 FANCB RP11-481A20.10 ZNF526 DCST1 AMZ2P1 SAXO6 AICDA CCNB3
